# integrin binding (GO:0005178)

Organism: Rattus norvegicus
Source: miEAA, GO Annotations indirect mature

microRNAs (18):
rno-miR-1-3p, rno-miR-124-3p, rno-miR-133a-3p, rno-miR-133b-3p, rno-miR-141-3p, rno-miR-150-5p, rno-miR-195-5p, rno-miR-203a-3p, rno-miR-206-3p, rno-miR-221-5p, rno-miR-26b-5p, rno-miR-29b-3p, rno-miR-30c-5p, rno-miR-320-3p, rno-miR-378a-3p, rno-miR-378a-5p, rno-miR-450a-5p, rno-miR-542-3p
